Gene set: cysteine metabolic process
Species: Homo sapiens
Database: Harmonizome dataset GO Biological Process Annotations 2015
Description: The chemical reactions and pathways involving cysteine, 2-amino-3-mercaptopropanoic acid. (Gene Ontology, GO_0006534)
Link: http://amigo.geneontology.org/amigo/term/GO:0006534
Set type: biological process

Genes (7):
- AGXT (alanine--glyoxylate aminotransferase)
- CDO1 (cysteine dioxygenase type 1)
- CTH (cystathionine gamma-lyase)
- GCLC (glutamate-cysteine ligase catalytic subunit)
- GCLM (glutamate-cysteine ligase modifier subunit)
- GGT1 (gamma-glutamyltransferase 1)
- NFS1 (NFS1 cysteine desulfurase)
